# ELF5 (E74 like ETS transcription factor 5)

Organism: Homo sapiens
Source: ChEA3 tissue library, pancreas
Content: genes co-expressed with the factor in samples of this tissue

Co-expressed genes (300):
CACNA2D4, RP11-159J3.1, CALHM3, SCEL, RP11-240B13.2, EIF2S2P4, RP11-125O5.2, VGLL1, DCLK1, RP11-740N7.3, ACSS2, ANO1, SLC44A3-AS1, CALB1, JDP2, AQP2, ZBED2, ZNF861P, ITGBL1, RPL39L, IFNWP2, FLG, RPL36AP15, PLA2G3, ABHD12B,
C13orf42, THAP12P8, DRD5P1, PHACTR3, SLCO1B7, EEF1GP1, RP11-149F8.4, CTH, ALDH1L1, RP11-281P11.1, OR8R1P, RP11-371A22.1, CRNN, SNX5P1, ACSF2, STK24P1, RP11-453D16.2, CXorf51A, FDPS, MPRIP, SLC48A1, IFNWP19, BPI, MDFI, P2RY2,
SULT1A4, CTAGE11P, OR7E4P, SLCO1B1, NTRK1, SCGB3A2, MILR1, BDNF, HHLA1, LYPD2, RP11-545J16.1, LRRK1, AC013268.3, FAM86HP, STYK1, LPCAT2, IGHV1OR21-1, RP11-486B10.4, FAM86LP, ALG1L5P, RCN1P2, FGF21, DDX27, DUXAP2, KRT8P18,
IL1RAPL2, RP11-157J24.1, SNX18P26, CALB2, ACP6, UPK2, KRT8P36, MEAK7, RBMS2, BDH2P1, CENPCP1, GRHL2, FOXM1, RP11-1094M14.7, IQANK1, KRT78, MYOF, GPT2, ZMYND8, PCMTD1P3, LCTL, FADS1, EMP1, HMGN1P38, BORA,
KDM1A, MT-CO2, YWHABP2, MUC16, FAM111A, OR4V1P, PNN, LPAR1, C8orf74, UPK3B, CEP250, TMEM139, SPATA46, C1QTNF6, ZBTB12, UPK3BP1, MYO18A, ATF6B, JRK, TCEA1P2, KRT8P39, NOP56P3, MVD, SLC1A3, HSD17B7P2,
DOCK9, COTL1P2, SRRM5, CARS2, ADGRF1, FAM86DP, HCAR1, PPP1R14BP3, FAHD2P1, CREG2, ANKS6, RP11-419M24.1, PABPC1L, LBHD1, KCNMB3, SLC38A1, AL354828.2, METTL17, COX19, ELOVL6, DHH, CLMB, RP11-486A14.1, ARHGEF19, IGHVII-20-3,
IL40, HOXA6, AP003068.18, SULT1A2, H2BP2, TRIM16, PTPRR, AC124944.4, LIG1, IFNE, TINCR, RP11-1166P10.1, ABCB11, DCBLD2, ENOSF1, HOXA7, CCDC9B, SMURF2, RP1-97D16.1, SNX5, AC112229.1, DUSP4, RP3-449O17.1, TULP3, MYO19,
CH17-478G19.2, MORC2, ING1, ALPP, AC004951.5, CRABP2, PCSK9, CTD-3199J23.6, C6orf132, PCK2, GRTP1, RP11-989E6.13, SOX7, WNT11, ACTBP1, GYS1, OSBPL3, KHDC4, KRT18P4, RP11-333E13.4, CEP57, RP1-283E3.4, C6orf15, MARK3, GNB1L,
SLCO1B3, FAM86B1, OR7E128P, NUCLEOLINP1, PRELID3BP5, TMEM143, VN1R20P, C6orf141, TRAP1, PTK6, OR7E91P, HNRNPA1P33, ALDOAP2, IZUMO1, FAM86B3P, OR7E102P, NEMP2, ARHGAP40, KRT8P4, RP11-229P13.2, AC005086.2, NAP1L1P1, BLCAP, ZNF488, ZNF402P,
AMIGO2, KCNJ14, CTB-159G17.3, ZNF587, DOCK5, RP11-496H1.1, KRT19P1, DCAF4, PHGDH, MB, RPL36AP10, HNRNPA1P44, ZNF341, TMPRSS9, CCDC85C, RPS26P49, ZFC3H1, AL691477.1, SDHAP1, SYNE3, CTD-2313D3.1, OSCAR, AL365202.1, LGALS9B, IZUMO2,
FDPSP7, ZNF169, DDX12P, PPARG, ZNF419, HNRNPA1P8, GAPDHP21, PKP4, DTX2P1, MTND5P13, FAM25C, ZNF839, DDX39B, RP11-815N9.2, RP11-447L10.1, IGFL1P1, RPL12P23, ZNF789, DNASE1, C15orf62, ARHGEF2, TANC1, RPL7L1P8, KRT8P21, SPDYE8,
CEP152, CTC-281F24.3, INHBE, MAVS, SEPHS1P7, ATAD5, MTBP, ZNF544, FAM86KP, RP13-198D9.4, SLC1A7, NOL4L, SERHL2, TRIP10, ABHD1, SULF2, MUSK, ASIC1, TPT1P8, KCNJ4, METTL22, FERMT1, LY6D, SHANK2, ZNF274
